Splenic infarcts
Homo sapiens, Enrichr library Rare Diseases AutoRIF ARCHS4 Predictions

Set type: genes associated with a disease
Resource: https://amp.pharm.mssm.edu/geneshot/

Genes (200):
SIGLEC9, SIGLEC1, SLCO2B1, ACSL1, THEMIS2, LGALS9, LYN, ARRB2, LILRB4, NCF1C, AP5B1, SBNO2, IFNGR2, CXCL16, MOB3C, MMP19, GPR84, PIM3, IL10RA, TCIRG1, CD163, ARHGAP30, CYP27A1, ABCD1, CYBA,
TYMP, PFKFB3, FLVCR2, HCLS1, CTSB, RNF19B, GRAMD1A, GAA, LILRA6, TGFB1, TNIP1, NCF1, TNFRSF14, KLF13, NFKB1, FURIN, APOBR, SLC8B1, CYTH4, AQP9, CTSS, TBXAS1, HLA-A, WDR81, ADGRE2,
NADK, ARHGAP27, GAK, CD68, STK40, PLCB2, TRIM25, MAPKAPK2, TNFRSF1B, ICAM1, TMEM127, RIN3, LITAF, PPP1R18, CHST11, TBC1D2B, PSAP, TNFSF13, LILRB2, BCL3, CYTH1, ADA2, NUCB1, RAB7B, PRKCD,
TNFAIP2, HELZ2, CSF1R, TYROBP, C1QC, EHBP1L1, C3AR1, FTL, CTSZ, PIK3R5, PLAUR, STX11, KCNQ1, ANXA11, CD4, STAB1, MYO1G, LAMP1, WAS, TPP1, MPEG1, NCF2, TRAF1, SQOR, PTPN6,
IRF5, AOAH, FCGR2B, MYD88, SPHK1, ADAM8, LILRB1, SH3BP1, RHOG, MAN2B1, ELL, ITGAX, ARAP1, SLC43A2, ARHGAP4, VSIG4, FGR, EFHD2, TOM1, TLR8, LILRB3, LSP1, STAT6, CAPG, MYO9B,
MGAT1, UNC93B1, ADORA2A, FMNL1, PTAFR, AMPD3, DHX58, HK3, PLEKHO2, FCGRT, PIK3AP1, GRINA, HCK, EMILIN2, NCKAP1L, SUN2, HLA-E, VASP, IL4R, C5AR1, RELB, SRC, SIRPA, IFI30, GPSM3,
CMKLR1, OGFR, IL6R, RAB20, LRRC25, PLEKHO1, MVP, TMBIM1, CTSH, CCR1, NFKBIE, PLEKHM2, ZC3H12A, PARP10, STXBP2, NFKB2, CYBB, IL17RA, SLC15A3, C1QA, RPS6KA1, OSCAR, NPL, NOD2, TICAM1,
ACP5, PARP12, GRN, FERMT3, EHD1, TLR2, MSC, GBP2, FCER1G, CCR5, PILRA, CTSD, CEBPB, GMIP, SPI1, GNAI2, CREG1, PPM1M, LAPTM5, SECTM1, TAP1, CD14, ELF4, NINJ1, RAPGEF1
